Gene set: Marijuana Abuse
Species: Homo sapiens
Database: Harmonizome dataset HuGE Navigator Gene-Phenotype Associations
Description: A substance abuse that involves the recurring use of cannabis despite negative consequences. (Human Disease Ontology, DOID_9505)
Set type: phenotype
Association: gene-phenotype associations by automated GWAS curation
Measurement: genetic association by text-mining

Genes (65):
- ABCB1 (ATP binding cassette subfamily B member 1)
- ADRA2C (adrenoceptor alpha 2C)
- AKT1 (AKT serine/threonine kinase 1)
- ANKFN1 (ankyrin repeat and fibronectin type III domain containing 1)
- ANKK1 (ankyrin repeat and kinase domain containing 1)
- BDNF (brain derived neurotrophic factor)
- BPTF (bromodomain PHD finger transcription factor)
- C17orf58 (chromosome 17 open reading frame 58)
- CCL2 (C-C motif chemokine ligand 2)
- CCL3 (C-C motif chemokine ligand 3)
- CHRM3 (cholinergic receptor muscarinic 3)
- CHRNA3 (cholinergic receptor nicotinic alpha 3 subunit)
- CHRNA5 (cholinergic receptor nicotinic alpha 5 subunit)
- CHRNB4 (cholinergic receptor nicotinic beta 4 subunit)
- CHST1 (carbohydrate sulfotransferase 1)
- CHST2 (carbohydrate sulfotransferase 2)
- CNR1 (cannabinoid receptor 1)
- COMT (catechol-O-methyltransferase)
- DAOA (D-amino acid oxidase activator)
- DISC1 (DISC1 scaffold protein)
- DNMT3B (DNA methyltransferase 3 beta)
- DRD1 (dopamine receptor D1)
- DRD2 (dopamine receptor D2)
- DRD3 (dopamine receptor D3)
- DRD4 (dopamine receptor D4)
- DTNBP1 (dystrobrevin binding protein 1)
- EHMT1 (euchromatic histone lysine methyltransferase 1)
- EHMT2 (euchromatic histone lysine methyltransferase 2)
- FAAH (fatty acid amide hydrolase)
- FGF2 (fibroblast growth factor 2)
- FGFR1 (fibroblast growth factor receptor 1)
- FKBP5 (FKBP prolyl isomerase 5)
- GABRA2 (gamma-aminobutyric acid type A receptor subunit alpha2)
- GABRA6 (gamma-aminobutyric acid type A receptor subunit alpha6)
- GAD1 (glutamate decarboxylase 1)
- GPM6A (glycoprotein M6A)
- GRM3 (glutamate metabotropic receptor 3)
- HTR2A (5-hydroxytryptamine receptor 2A)
- LRRTM1 (leucine rich repeat transmembrane neuronal 1)
- MAPK14 (mitogen-activated protein kinase 14)
- MTHFR (methylenetetrahydrofolate reductase)
- MTR (5-methyltetrahydrofolate-homocysteine methyltransferase)
- MTRR (5-methyltetrahydrofolate-homocysteine methyltransferase reductase)
- NOS1 (nitric oxide synthase 1)
- NOS3 (nitric oxide synthase 3)
- NPY (neuropeptide Y)
- NQO1 (NAD(P)H quinone dehydrogenase 1)
- NRG1 (neuregulin 1)
- P2RX7 (purinergic receptor P2X 7)
- PENK (proenkephalin)
- PIP4K2A (phosphatidylinositol-5-phosphate 4-kinase type 2 alpha)
- POMC (proopiomelanocortin)
- PPM1D (protein phosphatase, Mg2+/Mn2+ dependent 1D)
- PPP1R1B (protein phosphatase 1 regulatory inhibitor subunit 1B)
- PRDM2 (PR/SET domain 2)
- PRODH (proline dehydrogenase 1)
- RGS17 (regulator of G protein signaling 17)
- RGS2 (regulator of G protein signaling 2)
- RGS20 (regulator of G protein signaling 20)
- RGS4 (regulator of G protein signaling 4)
- ROBO1 (roundabout guidance receptor 1)
- SLC18A2 (solute carrier family 18 member A2)
- SLC6A3 (solute carrier family 6 member 3)
- SLC6A4 (solute carrier family 6 member 4)
- TBX1 (T-box transcription factor 1)
